Philantomba monticola: curated Gene Ontology annotations
Source: UniProt-GOA
Evidence codes: ISS sequence or structural similarity

mitochondrial inner membrane (cellular component, GO:0005743)
- MT-CYB (Cytochrome b): located in, ISS
